Organism: Drosophila melanogaster
Source: FlyBase phenotype annotations (phenotypic class, or the anatomical structure affected)
Aspect: phenotypic class

Genes whose perturbation gives this phenotype (32):
- HDAC1 (Histone deacetylase 1): HDAC1<326> PMID:11571273
- His4r (Histone H4 replacement): His4r<Δ42> (adult stage, dominant) PMID:33649489
- not (non-stop): not<UCH-2.GMR> PMID:18206972; not<GMR.PZ> PMID:18206972
- aub (aubergine): aub<ΔP-3a> PMID:14752161; aub<QC42> PMID:21703449; aub<QC42> PMID:14752161
- Gas41 (Gas41): Gas41<NP2248> PMID:25323651
- AGO2 (Argonaute 2): AGO2<414> (dominant) PMID:19948966
- His2Av (Histone H2A variant): His2Av<810> (dominant) PMID:18454204
- Su(var)3-9: Su(var)3-9<6> (dominant) PMID:19948966; Su(var)3-9<P17> PMID:12524347; Su(var)3-9<P25> PMID:12524347; 1 more
- vig2 (vig2): vig2<PL00470> (dominant) PMID:19584931
- rept (reptin): rept<unspecified> (dominant) PMID:18454204
- Jarid2 (Jumonji, AT rich interactive domain 2): Jarid2<e03131> PMID:17970746
- Dcr-2 (Dicer-2): Dcr-2<L811fsX> (dominant) PMID:19948966; Dcr-2<G31R> (dominant) PMID:19948966; Dcr-2<R416X> (dominant) PMID:19948966
- egg (eggless): egg<10.1a> PMID:21468237; egg<10.1a> (recessive) PMID:17500594
- Atf-2 (Activating transcription factor-2): Atf-2<c06407> (maternal effect) PMID:21703449; Atf-2<c06407> PMID:21703449
- CG8677 (uncharacterized protein): CG8677<3602> (dominant) PMID:18454204
- Mcm10 (Minichromosome maintenance 10): Mcm10<Scim19> (dominant) PMID:20498296
- Bap60 (Brahma associated protein 60kD): Bap60<1> (dominant) PMID:16083904
- XNP (XNP): XNP<6> (recessive) PMID:20154359; XNP<5> (recessive) PMID:20154359
- vig (vasa intronic gene): vig<EP812> (dominant) PMID:19584931
- jumu (jumeau): jumu<D631> (dominant) PMID:19301136
- CTCF (CTCF): CTCF<30> PMID:20673338
- Su(var)2-1: Su(var)2-1<01> (dominant)
- piwi (P-element induced wimpy testis): piwi<2> PMID:14752161; piwi<1> PMID:14752161
- spn-E (spindle E): spn-E<1> PMID:14752161; spn-E<DE8> PMID:14752161; spn-E<hls-Δ125> PMID:14752161; 2 more
- r2d2 (r2d2): r2d2<1> (dominant) PMID:19948966
- Hmt4-20 (Histone methyltransferase 4-20): Hmt4-20<BG00814> PMID:17970746
- Haspin (haspin): Haspin<128> (dominant) PMID:32750047
- PCNA (Proliferating cell nuclear antigen): PCNA<D-1368> PMID:10747065
- Su(var)3-3: Su(var)3-3<f00678> (dominant) PMID:17462898; Su(var)3-3<ΔN> (dominant) PMID:17462898; Su(var)3-3<ΔN> (dominant) PMID:21205864
- e(y)3 (enhancer of yellow 3): e(y)3<ΔPHD> PMID:15616585; e(y)3<4> PMID:15616585
- Su(var)205: Su(var)205<unspecified> PMID:20537125; Su(var)205<5> PMID:11867540; Su(var)205<4> PMID:21468237; 1 more
- Pp1-87B (Protein phosphatase 1 at 87B): Pp1-87B<87Bg-1> PMID:8224813

Phenotype: suppressor of variegation
Genotype g1 is a suppressor of variegation if, and only if, some genotype g2 has a variegated phenotype and the degree of variegation caused by g1g2 is less than that caused by to g2 alone.
Identifier: FBcv:0000381
Parent terms: is a modifier of variegation
